Gene-disease associations from all sources, text mining included, DisGeNET
Organism: Homo sapiens

Abnormal facility in opposing the shoulders: RUNX2
Abnormal fear/anxiety-related behavior: MECP2, AIP, USP8, PHIP, IRAK1BP1
Abnormal fetus: AFP, BRD2
Abnormal finger flexion creases: ATR, WNT7A, GDF5
Abnormal flash visual evoked potentials: GALC, ATXN1
Abnormal foot bone ossification: FLNA, LBR, TRIP11
Abnormal foveal morphology: ABCA4, PRPH2, ELOVL4, PROM1, CNGB3
Abnormal foveal morphology on macular OCT: SLC24A5
Abnormal gallbladder function: ARSA, AFG3L2, TUBB6
Abnormal granulocyte morphology: ABHD5
Abnormal granulocytopoietic cell morphology: NUMA1, RARA
Abnormal hair whorl: LMNA, PPP2R1A, UBE2A, WRN, STAMBP
Abnormal hand bone ossification: FLNA, TRIP11
Abnormal hand morphology: MMP2, MMP14, GAN, IKBKG, SPART
Abnormal heart beat: GJA1, MIR206
Abnormal hypothalamus morphology: BRAF, CTNNB1, LEPR, RAI1
Abnormal hypothalamus physiology: MORC2
Abnormal incisura morphology: NIPBL
Abnormal iris pigmentation: MYH11, SLC24A5
Abnormal iris vasculature: FOXC1, MYOC
Abnormal iron deposition in mitochondria: ISCU
Abnormal kinetic perimetry test: NF2, PDGFB, SMARCB1, SUFU
Abnormal lacrimal duct morphology: COL11A2, EYA1, SIX1, SIX5
Abnormal large intestine morphology: PTEN, RHBDF2
Abnormal large intestine physiology: GPR35, MST1, TCF4
Abnormal light-adapted electroretinogram: OPN1SW
Abnormal lipid deposits: PPARGC1A
Abnormal liver function tests during pregnancy: ATP8B1, ABCB4, ABCB11
Abnormal liver lobulation: BMPER
Abnormal liver parenchyma morphology: HLA-DRB1, PMM2, NPHP3, BTNL2
Abnormal location of ears: LZTR1
Abnormal location of the eyebrow: CREBBP
Abnormal lower-limb motor evoked potentials: CPT1C
Abnormal lung morphology: SLC11A1
Abnormal lymphocyte physiology: LMNA
Abnormal macrophage morphology: SGCG, SAMD9L
Abnormal male germ cell morphology: NANOS1
Abnormal maternal serum screening: FBN1
Abnormal mean corpuscular volume: RHAG, TET2
Abnormal metabolic brain imaging by MRS: ACAT1, ROGDI
